Organism: Rattus norvegicus
Source: miEAA, GO Annotations indirect mature

microRNAs (1):
rno-miR-124-3p

microRNA set: recycling endosome membrane (GO:0055038)
